Organism: Xenopus tropicalis
Source: Alliance of Genome Resources disease annotations
Evidence codes: IEA electronic annotation

Associated genes (1):
- triobp (TRIO and F-actin binding protein): implicated via orthology, IEA based on TRIOBP (Hsa), Triobp (Mmu)

Disease: autosomal recessive nonsyndromic deafness 28
An autosomal recessive nonsyndromic deafness that is characterized by prelingual onset with severe to profound, stable hearing loss and has material basis in mutation in the TRIOBP gene on chromosome 22q13.
Identifier: DOID:0110486
Synonyms: autosomal recessive deafness 28; autosomal recessive nonsyndromic hearing loss 28; DFNB28; TRIOBP-related condition; TRIOBP-related disorders
Parent terms: is a autosomal recessive nonsyndromic deafness
